Organism: Homo sapiens
Source: Harmonizome dataset GeneSigDB Published Gene Signatures
Set type: PubMedID
Association: gene-PubMedID associations by PubMedID of publication reporting gene signature
Measurement: association by data aggregation

Genes (10):
COL14A1, HEY1, NOTCH2, FBN1, SFRP1, HOXB6, ADAMTS1, HOXA1, CNTN1, MCAM

Gene list: 18163890-Table1
Study: PMID:18163890
Link: http://genesigdb.org/genesigdb/signaturedetail.jsp?signatureId=18163890-Table1
